Organism: Gallus gallus
Source: Gene Ontology annotations
Aspect: molecular function
Evidence codes: IEA electronic annotation

Genes annotated directly (1):
- MGAT3: enables, IEA

GO term: beta-1,4-mannosylglycoprotein 4-beta-N-acetylglucosaminyltransferase activity
Catalysis of the reaction: UDP-N-acetyl-D-glucosamine + beta-D-mannosyl-R = UDP + 4-(N-acetyl-beta-D-glucosaminyl)-beta-D-mannosyl-R.
Identifier: GO:0003830
Parent terms: is a acetylglucosaminyltransferase activity; is a catalytic activity, acting on a glycoprotein
